Organism: Homo sapiens
Source: Enrichr library Rummagene signatures
Set type: gene sets mined from supplementary tables of open-access papers
Resource: https://rummagene.com/

Labelled up (248):
S100A16 RIPK2 CRYGD GFPT1 EPHX2 HIF1A CDR2L GSTM5 PPA1 MRPL16 HSPD1 FKBP1A RABEPK CALCOCO2 DGKE ACSS2 CLEC14A ANXA5 ERG PDCL HSBP1 IFI27L2 CHP1 MCTP1 GNAI3
SLC25A27 ARMCX4 NNMT ELOVL1 CNN3 ZW10 SUGT1 USP11 CRIM1 FAM171B FHL2 PDE6D FAM76A SELL MORF4L2 PLSCR4 FEZ2 MEST THUMPD1 PRKACB ACO1 NT5C3A DTL NFIA SEPTIN2
TMEM163 KCTD15 EOGT SERPINB1 CRHBP CSNK2A2 STAT5A FAAP20 KIT RAP2B PDZD2 KHDRBS3 PLAC8 VWA5A ETAA1 KBTBD2 SMS HEBP1 DDX10 BIRC2 IFI27L1 PPP2R1A MPI ARL6 AK4
SLC38A5 AREG CENPK PEX7 ARCN1 MAGED2 UBA6 LCA5L GATA1 FREM1 DPYSL2 MAK16 RPRD1A ALDH6A1 LTA4H MRPS18A ZBTB16 HBS1L BRCA2 FHL1 ACTB TOR1AIP1 BCAT1 SYPL1 PTGS1
PRKD3 FKBP1C VMP1 NEK3 NR6A1 METTL25 RRAS PJA1 NHSL1 TPST1 ATP2B4 PLA2G12A THRB RHOBTB1 MPV17L2 CAT CLU NR4A1 SLC35F2 CASP2 CEP20 EHD2 PDIA6 PDCD4 EGR1
IFI27 SNAPIN EPOR ASH2L CAPN11 WWTR1 MORN2 CPVL TULP4 NRSN2 PPP1R9A SLC25A4 CCNH SLCO3A1 HIGD1A PPP2R5C ZNF518B PTK2 PON2 MOSPD3 CNOT9 SARS1 SPTBN1 HDAC11 EPGN
EXOSC3 CNRIP1 PEA15 IMPA1 PRKAR2B TSC22D2 STON2 BZW2 MECOM ZNF235 ZEB2 ALDH18A1 TBL3 CFH CERS2 JPT2 FOSL1 RPUSD2 ID3 BEX3 MTMR6 IFT140 PLOD2 ETV5 NNAT
PPIE PDE1A MGST1 SDCBP BCL6B MLLT3 PPP1CB PRPF38A SKAP1 B3GLCT EREG ELN SLC39A8 YWHAE SAR1A DST RIN2 ANKRD28 NT5M CLEC9A CD55 SESN3 STRADB FKBP9 ANP32E
NOG EGR3 KRT18 SMU1 YES1 FANCG ALDH1A1 IRAK3 JAK3 HOXB3 ABCE1 SERPING1 CSF3R ATP6V1A FSTL1 TRH KLRG1 IDNK NFIB CCNDBP1 RDX SORL1 MSRB3 GSTM1 MGP
LEPROT UGGT2 VDAC2 CTNNAL1 SMPDL3B SKIL GADD45A RMND5A TIMMDC1 PREX2 PTPRD MYCT1 ATXN1 PARVA AK4P3 TAL1 PPM1H SOCS2 ZNF426 FGD5 TGM2 GMPR FCER1A

Gene list: PMC5884424-NIHMS74384-supplement-Supplementary Table 6.Xlsx-Deg MPP Vs MLP up-Unnamed 0
Study: PMC5884424
